GO term: positive regulation of mitotic cell cycle spindle assembly checkpoint
Species: Caenorhabditis elegans
Database: Gene Ontology annotations
Description: Any process that increases the rate, frequency, or extent of the mitotic cell cycle spindle assembly checkpoint, a cell cycle checkpoint that delays the metaphase/anaphase transition of a mitotic nuclear division until the spindle is correctly assembled and chromosomes are attached to the spindle.
Identifier: GO:0090267
Parent terms: is a positive regulation of cell cycle process; is a positive regulation of spindle checkpoint; is a regulation of mitotic cell cycle spindle assembly checkpoint
Regulates: positively regulates mitotic spindle assembly checkpoint signaling
Child terms with annotated genes: activation of mitotic cell cycle spindle assembly checkpoint (3)
Aspect: biological process
Evidence codes: NAS non-traceable author statement

Genes annotated directly (3):
- air-2 (Aurora/IPL1-related protein kinase 2): involved in, NAS PMID:12707312
- bir-1 (Chromosomal passenger complex protein bir-1): involved in, NAS PMID:12707312
- csc-1 (Chromosome segregation and cytokinesis defective protein 1): involved in, NAS PMID:12707312

Complexes and other annotated entities (1):
- Chromosomal passenger complex: involved in, NAS PMID:12707312

Further genes annotated to more specific terms (3):
rod-1, spdl-1, zyg-1
